PMC4496176-oncotarget-06-8687-s003.xls-prostate Up-Regulated-00310 Lysine Degradation 30
Homo sapiens, Enrichr library Rummagene signatures

Study: PMC4496176
Set type: gene sets mined from supplementary tables of open-access papers
Resource: https://rummagene.com/

Labelled up (17):
WT1 TLX2 TEF HOXA4 MAX PAX2 TBP PEBP1 TNFRSF25 PAX6 CEBPA PLXNA2 NKX3-1 CCDC6 POU1F1 FOXD1 TAL1
